Sapovirus Hu/Dresden/pJG-Sap01/DE: curated Gene Ontology annotations
Source: UniProt-GOA
Evidence codes: ISS sequence or structural similarity

ribonucleoside triphosphate phosphatase activity (molecular function, GO:0017111)
- Q672I1 (Genome polyprotein): enables, ISS
